Gene set: esophageal neoplasms
Species: Homo sapiens
Database: Harmonizome dataset GAD Gene-Disease Associations
Set type: disease
Association: gene-disease associations curated from genetic association studies
Measurement: genetic association by data aggregation from genome-wide association and other genetic association studies

Genes (11):
RUNX1, ADH1B, ACAD10, SEMA5B, CSNK1A1, PLCE1, ALDH2, HECTD4, PDE4D, IL6, ADH1C
